xenobiotic detoxification by transmembrane export across the plasma membrane
Macaca mulatta, Gene Ontology annotations

A process that reduces or removes the toxicity of a xenobiotic by exporting it outside the cell.

Identifier: GO:1990961
Parent terms: is a xenobiotic export from cell; is a export across plasma membrane; part of detoxification
Aspect: biological process
Evidence codes: IBA biological aspect of ancestor; IEA electronic annotation

Genes annotated directly (1):
- SLC67A1 (solute carrier family 67 member 1): involved in, IBA

Genes annotated directly: involved in, IEA (5):
- OSCP1 (organic solute carrier partner 1)
- RALBP1 (ralA binding protein 1)
- SLC17A3 (solute carrier family 17 member 3)
- SLC47A1 (solute carrier family 47 member 1)
- SLC47A2 (solute carrier family 47 member 2)
